# adult respiratory distress syndrome

Organism: Xenopus laevis
Source: Alliance of Genome Resources disease annotations
Evidence codes: IEA electronic annotation

A respiratory failure that results from diffuse injury to the endothelium of the lung (as in sepsis, chest trauma, massive blood transfusion, aspiration of the gastric contents, or pneumonia) and is characterized by pulmonary edema with an abnormally high amount of protein in the edematous fluid and by difficult rapid breathing and hypoxemia.

Associated genes (41):
- sftpb.S (surfactant, pulmonary-associated protein B S homeolog): implicated via orthology, IEA based on SFTPB (Hsa)
- serpine1.L (serpin peptidase inhibitor, clade E (nexin, plasminogen activator inhibitor type 1), member 1 L homeolog): marker via orthology, IEA based on SERPINE1 (Hsa)
- serpine1.S (serpin peptidase inhibitor, clade E (nexin, plasminogen activator inhibitor type 1), member 1 S homeolog): marker via orthology, IEA based on SERPINE1 (Hsa)
- c3.S (complement C3 S homeolog): marker via orthology, IEA based on C3 (Hsa)
- edn1.L (endothelin 1 L homeolog): marker via orthology, IEA based on EDN1 (Hsa)
- ambp.L (alpha-1-microglobulin/bikunin precursor L homeolog): implicated via orthology, IEA based on AMBP (Hsa)
- mmp9.2.S (matrix metallopeptidase 9 gene 2 S homeolog): marker via orthology, IEA based on MMP9 (Hsa)
- mylkl.L (myosin light chain kinase like L homeolog): implicated via orthology, IEA based on MYLK (Hsa)
- cxcl8a.S (C-X-C motif chemokine ligand 8a gene 1 S homeolog): implicated via orthology, IEA based on CXCL8 (Hsa)
- tnf.S (tumor necrosis factor S homeolog): implicated via orthology, IEA based on TNF (Hsa)
- sftpa1.L (surfactant protein A1 L homeolog): marker via orthology, IEA based on SFTPA1 (Hsa)
- f3.L (coagulation factor III (thromboplastin, tissue factor) L homeolog): marker via orthology, IEA based on F3 (Hsa)
- il1b.S (interleukin 1 beta S homeolog): marker via orthology, IEA based on IL1B (Hsa)
- cxcl8a.L (C-X-C motif chemokine ligand 8a gene 1 L homeolog): implicated via orthology, IEA based on CXCL8 (Hsa)
- mylk.S (myosin light chain kinase S homeolog): implicated via orthology, IEA based on MYLK (Hsa)
- mbl2.L (mannose binding lectin 2 L homeolog): implicated via orthology, IEA based on MBL2 (Hsa)
- gc.S (group-specific component (vitamin D binding protein) S homeolog): marker via orthology, IEA based on GC (Hsa)
- lep.L (leptin L homeolog): implicated via orthology, IEA based on LEP (Hsa)
- mmp9.S (matrix metallopeptidase 9 gene 1 S homeolog): marker via orthology, IEA based on MMP9 (Hsa)
- hmox1.L (heme oxygenase 1 L homeolog): implicated via orthology, IEA based on HMOX1 (Hsa)
- sftpb.L (surfactant, pulmonary-associated protein B L homeolog): implicated via orthology, IEA based on SFTPB (Hsa)
- ripk3l.2.L (receptor interacting serine/threonine kinase 3-like, gene 2 L homeolog): marker via orthology, IEA based on RIPK3 (Hsa)
- sftpc.L (surfactant, pulmonary-associated protein C L homeolog): implicated via orthology, IEA based on SFTPC (Hsa)
- lta.L (lymphotoxin alpha L homeolog): implicated via orthology, IEA based on LTA (Hsa)
- edn1.S (endothelin 1 S homeolog): marker via orthology, IEA based on EDN1 (Hsa)
- c3.L (complement C3 L homeolog): marker via orthology, IEA based on C3 (Hsa)
- lta.S (lymphotoxin alpha S homeolog): implicated via orthology, IEA based on LTA (Hsa)
- f3.S (coagulation factor III (thromboplastin, tissue factor) S homeolog): marker via orthology, IEA based on F3 (Hsa)
- hmox1.S (heme oxygenase 1 S homeolog): implicated via orthology, IEA based on HMOX1 (Hsa)
- sftpc.S (surfactant, pulmonary-associated protein C S homeolog): implicated via orthology, IEA based on SFTPC (Hsa)
- c5.L (complement C5 L homeolog): marker via orthology, IEA based on C5 (Hsa)
- tnfrsf1a.S (TNF receptor superfamily member 1A S homeolog): marker via orthology, IEA based on TNFRSF1A (Hsa)
- tnfrsf1a.L (TNF receptor superfamily member 1A L homeolog): marker via orthology, IEA based on TNFRSF1A (Hsa)
- mmp9.2.L (matrix metallopeptidase 9 gene 2 L homeolog): marker via orthology, IEA based on MMP9 (Hsa)
- serpina3.L (serpin peptidase inhibitor, clade A (alpha-1 antiproteinase, antitrypsin), member 3 L homeolog): marker via orthology, IEA based on SERPINA3 (Hsa)
- il1b.L (interleukin 1 beta L homeolog): marker via orthology, IEA based on IL1B (Hsa)
- nppb.L (natriuretic peptide B L homeolog): marker via orthology, IEA based on NPPB (Hsa)
- mylk.L (myosin light chain kinase L homeolog): implicated via orthology, IEA based on MYLK (Hsa)
- lep.S (leptin S homeolog): implicated via orthology, IEA based on LEP (Hsa)
- nppb.S (natriuretic peptide B S homeolog): marker via orthology, IEA based on NPPB (Hsa)
- tnf.L (tumor necrosis factor L homeolog): implicated via orthology, IEA based on TNF (Hsa)

Identifier: DOID:11394
Synonyms: Acute Respiratory Distress Syndrome; adult RDS; ARDS; ARDSs, Human; Human ARDS; non-cardiogenic pulmonary edema
Parent terms: is a respiratory failure; is a syndrome
